# PMC2999557-pone.0015082.s016.xls-target Genes-Top10 H3K9me3 SETDB1 Overlap SETDB1

Organism: Homo sapiens
Source: Enrichr library Rummagene transcription factors
Set type: gene sets mined from supplementary tables of open-access papers
Resource: https://rummagene.com/

Genes (241):
APPBP2, ZNF174, NT5C3A, REEP3, TTC22, ZNF735, FBXO17, DPF1, IQGAP1, FBXO47, TAF4, ZNF436, CYREN, LPGAT1, POGZ, ABCC1, CRYGN, ZNF3, SDR9C7, ZNF750, MRPS33, UCK1, TCF25, CNKSR3, NRF1,
ZNF506, ZSWIM5, NDUFAF2, WDR86, NCOA1, DOK2, EDN2, LRRC20, MCAM, RAB40A, PLAT, ZGPAT, ZSCAN30, CMPK2, SUMO3, SYNJ2, ADCY3, LBP, CD2, CHD2, NFATC1, DBNDD2, PIK3CB, DESI2, ZNF710,
COMMD5, ZNF333, ENG, CELF5, NFX1, CUX1, LIME1, MIER2, IL6, EXPH5, EHMT1, TXNDC2, CEACAM21, TXNL4B, MS4A6A, ZNF260, CBFA2T3, NOTCH3, CCR4, PARP12, TSPAN10, BCL7A, RPAP3, ZNF880, AGPAT4,
ZNF394, CIBAR2, FAM171A1, MSH6, ATXN2L, THEM4, SYTL3, TUT4, CLSTN1, DKKL1, SCGB1C1, CHRNA4, PHTF2, MAPK8, ALDH1A2, DEGS2, RMI2, PRKCZ, B3GNT2, ZNF583, PAK2, CCL24, ROPN1L, DTL, WDR59,
MTHFD2L, DEK, ORC5, ZNF707, PRKAR1B, ZNF722, ZNF623, SCGB1C2, SRSF4, PDE6B, SDHAF3, FAM184A, MS4A6E, GALNT17, SLC25A23, KIAA0319L, CDH23, TMEM44, MEST, GPR137B, SMYD3, EN1, ZFP69, MBOAT2, SDE2,
ZNF7, LRRC8D, MILR1, NDUFA10, CNR2, ARF1, BTBD1, GORASP2, ATF7IP2, GSE1, FSD1L, TUBB6, PPCDC, SMAD6, ZNF136, GPR22, ZNF679, MTRES1, ZNF486, GPRIN1, RAB40B, DDR1, SYF2, MAP3K4, SEC14L1,
RNF217, GALNT9, MYO15A, TMEM243, STAM2, MOCS1, OPA1, MYT1, ZNF239, STOX1, P2RY1, COL18A1, CHD5, CNOT8, GSDMC, KATNBL1, INTU, MICU1, ZNF558, OBSCN, MCM3AP, NUP210, NOS3, ZNF32, ZNF791,
POLR1A, ABHD2, ATMIN, ZNF557, TBL1XR1, XYLB, CBR1, PRSS21, AGPAT3, BAX, LYPLA1, RAB40AL, IYD, KIAA1143, FAM221A, ETFA, ASS1, ZNF12, LINGO3, KCNQ4, ZNF709, DLK2, IRF8, PLA2G12B, PGBD5,
ZNF35, FAAH, TACC3, CHFR, ACVR2B, TWSG1, PHACTR2, QTMAN, IL1R1, BMP7, FN3K, LCN15, AAMDC, RESF1, ADAMTS14, USP48, KLHDC4, PTBP3, DLG5, UBE3D, GALNT2, SAYSD1, PPARD, EPM2AIP1, CPD,
AP1M1, DSTYK, WNT7A, TMEM89, AQP9, UPF1, OLA1, ZNF274, GLI2, MRPS12, GDNF, HBS1L, SCLY, PHETA1, WDR18, NLN

Study: PMC2999557
